Organism: Mus musculus
Source: MSigDB 2026.2.Mm, Mammalian Phenotype Ontology

Members (13):
Alpl, Ascl5, Bcl11b, Cpne7, Ctsl, Eda, Fam20c, Il1r1, Irx1, Notum, Ssu2, Tnn, Wnt10a

Set: MP_ABNORMAL_DENTAL_PULP_MORPHOLOGY
any structural anomaly of the soft tissue within the pulp cavity located in the center of a tooth, comprised of living connective tissue containing blood vessels, nerves and lymphatics, and a layer of odontoblasts at the periphery, which participate in dentin repair
Exact source: MP:0013250
